# G protein-coupled neurotensin receptor activity

Organism: Homo sapiens
Source: Gene Ontology annotations
Aspect: molecular function
Evidence codes: IBA biological aspect of ancestor; IDA direct assay; IEA electronic annotation; IMP mutant phenotype

Combining with the tridecapeptide neurotensin to initiate a G-protein mediated change in cell activity. A G-protein is a signal transduction molecule that alternates between an inactive GDP-bound and an active GTP-bound state.

Genes annotated directly (2):
- NTSR1 (neurotensin receptor 1): enables, IDA PMID:21725197; IMP PMID:8381365; IEA; IBA
- NTSR2 (neurotensin receptor 2): enables, IEA; IBA

Identifier: GO:0016492
Synonyms: G protein coupled neurotensin receptor activity; G-protein coupled neurotensin receptor activity; neurotensin receptor activity, G protein coupled; neurotensin receptor activity, G-protein coupled
Parent terms: is a neuropeptide receptor activity
